Neonatal intrahepatic cholestasis caused by citrin deficiency
Homo sapiens, Enrichr library Rare Diseases AutoRIF Gene Lists

Set type: genes associated with a disease
Resource: https://amp.pharm.mssm.edu/geneshot/

Genes (13):
- AFP (alpha fetoprotein)
- ALB (albumin)
- ASS1 (argininosuccinate synthase 1)
- C2 (complement C2)
- CIT (citron rho-interacting serine/threonine kinase)
- FAH (fumarylacetoacetate hydrolase)
- GAN (gigaxonin)
- MMAA (metabolism of cobalamin associated A)
- SLC25A1 (solute carrier family 25 member 1)
- SLC25A12 (solute carrier family 25 member 12)
- SLC25A13 (solute carrier family 25 member 13)
- TG (thyroglobulin)
- TYR (tyrosinase)
